Organism: Rattus norvegicus
Source: miEAA, GO Annotations indirect mature

microRNAs (1):
- rno-miR-101a-3p

microRNA set: morphogenesis of a branching epithelium (GO:0061138)
